Transcription factor: TARDBP (TAR DNA binding protein) (part 2 of 4)
Species: Homo sapiens
Database: TFLink, small- and large-scale evidence

Targets, continued:
EIF4A3, EIF4B, EIF4E, EIF4E2, EIF4EBP1, EIF4EBP2, EIF4EBP3, EIF4ENIF1, EIF4G1, EIF4G2, EIF4G3, EIF4H, EIF5, EIF5A, EIF5A2, EIF5B, EIF6, EIPR1, ELAC1, ELAC2, ELAPOR1, ELAVL1, ELAVL2, ELAVL3, ELF1,
ELF2, ELFN2, ELK1, ELK4, ELL, ELL2, ELL3, ELMO1, ELMO2, ELMOD2, ELMOD3, ELOA, ELOB, ELOC, ELOF1, ELOVL1, ELOVL5, ELOVL6, ELOVL7, ELP1, ELP2, ELP3, ELP4, ELP5, ELP6,
EMC1, EMC10, EMC2, EMC3, EMC4, EMC6, EMC7, EMC8, EMC9, EMD, EME1, EME2, EMG1, EMID1, EML2, EML3, EML4, EML5, EML6, EMP3, EMSY, EMX1, ENAM, ENC1, ENDOD1,
ENDOG, ENDOV, ENG, ENKD1, ENKUR, ENO1, ENO2, ENO3, ENO4, ENOPH1, ENOSF1, ENOX2, ENPP1, ENPP3, ENPP4, ENSA, ENTPD4, ENTPD6, ENTPD7, ENTPD8, ENTR1, ENTREP3, ENY2, EOGT, EOLA1,
EOLA2, EOMES, EP300, EP400, EP400P1, EPB41, EPB41L1, EPB41L2, EPB41L4B, EPB41L5, EPC1, EPC2, EPDR1, EPG5, EPHA10, EPHA3, EPHB1, EPHB3, EPHB4, EPHB6, EPHX2, EPM2A, EPM2AIP1, EPN1, EPN3,
EPOP, EPOR, EPRS1, EPS15, EPS15L1, EPS8, EPS8L1, EPS8L2, EPSTI1, ERAL1, ERAP1, ERAP2, ERBB2, ERBB3, ERBIN, ERC1, ERCC1, ERCC2, ERCC3, ERCC4, ERCC5, ERCC6, ERCC6L, ERCC6L2, ERCC8,
EREG, ERF, ERFL, ERG, ERG28, ERGIC1, ERGIC3, ERH, ERI1, ERI2, ERI3, ERICH3, ERICH6, ERLEC1, ERLIN1, ERLIN2, ERLN, ERMAP, ERMARD, ERMN, ERMP1, ERN1, ERO1B, ERP29, ERP44,
ERRFI1, ERV3-1, ERVK3-1, ESAM, ESCO1, ESCO2, ESD, ESF1, ESPL1, ESPNL, ESR2, ESRP1, ESRP2, ESRRA, ESS2, ESYT1, ESYT2, ETAA1, ETF1, ETFA, ETFB, ETFDH, ETFRF1, ETHE1, ETNK1,
ETS2, ETV1, ETV2, ETV3, ETV3L, ETV4, ETV5, ETV6, EVA1A, EVA1B, EVC, EVC2, EVI2A, EVI2B, EVI5, EVL, EVPL, EWSR1, EXD1, EXD2, EXD3, EXO1, EXO5, EXOC2, EXOC3,
EXOC3L1, EXOC3L4, EXOC4, EXOC5, EXOC6B, EXOC7, EXOSC1, EXOSC10, EXOSC2, EXOSC3, EXOSC4, EXOSC5, EXOSC6, EXOSC7, EXOSC8, EXOSC9, EXPH5, EXT1, EXTL2, EXTL3, EYA3, EZH1, EZH2, EZR, F11R,
F2RL3, F8, FA2H, FAABTP, FAAH, FAAH2, FAAP20, FAAP24, FABP5, FADS1, FADS2, FADS3, FAF1, FAH, FAHD1, FAHD2A, FAIM, FAM107B, FAM110A, FAM111A, FAM114A1, FAM114A2, FAM117A, FAM117B, FAM120A,
FAM120AOS, FAM120B, FAM120C, FAM124A, FAM131A, FAM133B, FAM135A, FAM13A, FAM13B, FAM13C, FAM149B1, FAM156A, FAM161A, FAM161B, FAM162A, FAM168A, FAM168B, FAM169A, FAM170B, FAM171A2, FAM171B, FAM174A, FAM174B, FAM174C, FAM178B,
FAM185A, FAM187A, FAM193A, FAM193B, FAM194C, FAM199X, FAM204A, FAM20A, FAM20B, FAM216A, FAM218A, FAM219A, FAM219B, FAM221B, FAM222A, FAM222B, FAM227A, FAM227B, FAM228B, FAM229B, FAM234A, FAM234B, FAM241A, FAM241B, FAM32A,
FAM3A, FAM3C, FAM43B, FAM47E, FAM50B, FAM53A, FAM53C, FAM76A, FAM76B, FAM78A, FAM78B, FAM81A, FAM89B, FAM8A1, FAM91A1, FAM9B, FAN1, FANCA, FANCB, FANCC, FANCD2, FANCE, FANCG, FANCI, FANCL,
FANCM, FANK1, FAR1, FAR2, FARS2, FARSA, FARSB, FAS, FASN, FASTK, FASTKD1, FASTKD2, FASTKD3, FASTKD4, FASTKD5, FAT2, FAU, FAXDC2, FBF1, FBH1, FBL, FBLN1, FBLN2, FBN1, FBRS,
FBXL12, FBXL13, FBXL14, FBXL17, FBXL18, FBXL19, FBXL20, FBXL22, FBXL3, FBXL5, FBXL6, FBXL8, FBXL9P, FBXO10, FBXO11, FBXO15, FBXO16, FBXO17, FBXO2, FBXO21, FBXO22, FBXO24, FBXO25, FBXO27, FBXO28,
FBXO3, FBXO30, FBXO31, FBXO32, FBXO33, FBXO34, FBXO36, FBXO38, FBXO4, FBXO41, FBXO42, FBXO45, FBXO46, FBXO48, FBXO5, FBXO6, FBXO7, FBXO8, FBXO9, FBXW11, FBXW2, FBXW4, FBXW5, FBXW7, FBXW8,
FBXW9, FCAMR, FCER2, FCF1, FCGR2A, FCGRT, FCHO1, FCHO2, FCHSD1, FCHSD2, FCMR, FCRL2, FCRL3, FCRL4, FCRL5, FCRL6, FCRLA, FCRLB, FCSK, FDFT1, FDPS, FDX2, FDXACB1, FDXR, FECH,
FEM1A, FEM1B, FEM1C, FEN1, FER, FERMT1, FERMT2, FERMT3, FFAR2, FGD2, FGD3, FGD6, FGF11, FGF18, FGF22, FGF7, FGF9, FGFR1, FGFR1OP2, FGFR3, FGFR4, FGGY, FGL2, FGR, FH,
FHIP1A, FHIP1B, FHIP2A, FHIP2B, FHIT, FHL2, FHOD1, FHOD3, FIBCD1, FIBP, FICD, FIG4, FILIP1, FIMP1, FIP1L1, FIRRM, FIS1, FITM2, FIZ1, FKBP10, FKBP14, FKBP15, FKBP1A, FKBP1B, FKBP2,
FKBP3, FKBP4, FKBP5, FKBP6, FKBP7, FKBP8, FKBP9, FKBPL, FKRP, FKTN, FLAD1, FLCN, FLII, FLNA, FLOT1, FLOT2, FLRT3, FLT3LG, FLVCR1, FLVCR2, FLYWCH1, FLYWCH2, FMC1, FMNL2, FMO4,
FMO5, FMR1, FN1, FN3K, FNBP1, FNBP4, FNDC11, FNDC3A, FNDC3B, FNDC5, FNDC8, FNIP1, FNIP2, FNTA, FNTB, FOLR3, FOS, FOSB, FOSL1, FOSL2, FOXA1, FOXA3, FOXC1, FOXD1, FOXD2,
FOXD3, FOXH1, FOXJ3, FOXK2, FOXL2, FOXM1, FOXN2, FOXN3, FOXO1, FOXO3, FOXO4, FOXO6, FOXP1, FOXP2, FOXP4, FOXQ1, FOXRED1, FOXRED2, FOXS1, FPGS, FPGT, FRA10AC1, FRAS1, FRAT1, FRAT2,
FRG1, FRMD3, FRMD8, FRRS1, FRS2, FRS3, FRYL, FSAF1, FSBP, FSCN1, FSCN2, FSD1, FSD1L, FSD2, FSIP1, FST, FSTL3, FTCD, FTCDNL1, FTH1, FTL, FTO, FTSJ1, FTSJ3, FUBP1,
FUBP3, FUCA1, FUCA2, FUNDC1, FUNDC2, FUOM, FUS, FUT4, FUT7, FUT8, FUZ, FXN, FXR1, FXR2, FXYD1, FXYD2, FXYD3, FXYD5, FYB1, FYCO1, FYN, FYRD1, FYTTD1, FZD1, FZD2,
FZD3, FZD4, FZD5, FZD7, FZD8, FZD9, FZR1, G0S2, G2E3, G3BP1, G3BP2, G6PC3, G6PD, GAA, GAB1, GAB2, GABARAP, GABARAPL1, GABARAPL2, GABBR1, GABPA, GABPB1, GABPB2, GABRA4, GABRA6,
GABRB1, GABRE, GAD1, GADD45A, GADD45B, GADD45G, GADD45GIP1, GAK, GAL3ST4, GALC, GALE, GALK1, GALK2, GALM, GALNS, GALNT1, GALNT10, GALNT11, GALNT12, GALNT4, GALNT6, GALNT7, GALR2, GALT, GAMT,
GAN, GANC, GAPDH, GAPVD1, GAR1, GARIN3, GARIN5A, GARNL3, GARRE1, GARS1, GART, GAS2, GAS2L1, GAS2L3, GAS7, GATA1, GATA2, GATA3, GATA4, GATA6, GATAD1, GATAD2A, GATAD2B, GATB, GATC,
GATD1, GATM, GBA1, GBA2, GBE1, GBF1, GBP4, GBP6, GCA, GCAT, GCC1, GCC2, GCDH, GCFC2, GCH1, GCHFR, GCLC, GCLM, GCN1, GCSAM, GCSAML, GCSH, GDA, GDAP1, GDAP2,
GDE1, GDF11, GDF15, GDF2, GDF5, GDF9, GDI2, GDPD4, GDPD5, GDPGP1, GEM, GEMIN2, GEMIN4, GEMIN5, GEMIN6, GEMIN7, GEMIN8, GEN1, GET1, GET3, GET4, GFAP, GFER, GFI1, GFI1B,
GFM1, GFM2, GFOD1, GFOD2, GFPT1, GFPT2, GFUS, GFY, GGA1, GGA2, GGA3, GGCT, GGCX, GGH, GGN, GGNBP2, GGPS1, GGT6, GGT7, GH1, GHDC, GHITM, GHRL, GID4, GID8,
GIGYF1, GIGYF2, GIMAP2, GIMAP6, GIMAP8, GIN1, GINM1, GINS1, GINS4, GIPC1, GIPC2, GIPR, GIT1, GIT2, GK, GK5, GLA, GLB1, GLB1L, GLCCI1, GLCE, GLDC, GLDN, GLG1, GLI1,
GLI4, GLIPR1, GLIPR1L1, GLIPR1L2, GLIS2, GLMN, GLMP, GLO1, GLOD4, GLRA1, GLRX, GLRX3, GLRX5, GLS, GLS2, GLT8D1, GLT8D2, GLTP, GLUD1, GLUL, GLYCTK, GLYR1, GM2A, GMCL1, GMEB1,
GMEB2, GMFB, GMIP, GMNN, GMPPA, GMPR, GMPR2, GMPS, GNA11, GNA12, GNA13, GNA15, GNAI2, GNAI3, GNAL, GNAQ, GNAS, GNAT2, GNAZ, GNB1, GNB1L, GNB2, GNB4, GNE, GNG10,
GNG12, GNG3, GNG5, GNG7, GNG8, GNGT2, GNL1, GNL2, GNL3, GNL3L, GNLY, GNMT, GNPAT, GNPDA1, GNPDA2, GNPNAT1, GNPTAB, GNPTG, GNS, GOLGA1, GOLGA2, GOLGA3, GOLGA4, GOLGA5, GOLGA7,
GOLGA8A, GOLGA8B, GOLGA8M, GOLGB1, GOLIM4, GOLM1, GOLM2, GOLPH3, GOLPH3L, GOLT1A, GOLT1B, GON4L, GON7, GOPC, GORAB, GORASP1, GORASP2, GOSR1, GOSR2, GOT1, GOT2, GP1BB, GP6, GPALPP1, GPAM,
GPANK1, GPATCH11, GPATCH2, GPATCH2L, GPATCH3, GPATCH4, GPATCH8, GPBAR1, GPBP1, GPBP1L1, GPC1, GPC3, GPD1L, GPER1, GPHN, GPHRA, GPHRB, GPI, GPKOW, GPLD1, GPN1, GPN2, GPN3, GPNMB, GPR101,
GPR107, GPR108, GPR132, GPR137, GPR137B, GPR141, GPR146, GPR148, GPR15, GPR150, GPR155, GPR156, GPR157, GPR158, GPR15LG, GPR160, GPR162, GPR171, GPR174, GPR176, GPR180, GPR183, GPR19, GPR20, GPR21,
GPR3, GPR33, GPR4, GPR63, GPR65, GPR88, GPRC5B, GPRC5C, GPS2, GPSM2, GPSM3, GPT2, GPX1, GPX3, GPX4, GRAMD1A, GRAMD1B, GRAMD1C, GRAMD2A, GRAMD2B, GRAP2, GRB2, GRB7, GREB1, GREM2,
GRHL1, GRHL2, GRHPR, GRID1, GRIFIN, GRIK4, GRIN2A, GRIN3B, GRINA, GRIPAP1, GRK1, GRK4, GRK5, GRK6, GRM2, GRN, GRPEL1, GRPEL2, GRPR, GRSF1, GRWD1, GSAP, GSDMA, GSDMB, GSDMD,
GSDME, GSE1, GSK3A, GSK3B, GSKIP, GSN, GSPT1, GSPT2, GSS, GSTA4, GSTCD, GSTK1, GSTM2, GSTM4, GSTO2, GSTP1, GSTZ1, GTF2A1, GTF2A2, GTF2B, GTF2E1, GTF2E2, GTF2F1, GTF2F2, GTF2H1,
GTF2H3, GTF2H4, GTF2H5, GTF2I, GTF3A, GTF3C1, GTF3C2, GTF3C3, GTF3C4, GTF3C5, GTF3C6, GTPBP1, GTPBP10, GTPBP2, GTPBP3, GTPBP4, GTPBP6, GTPBP8, GTSE1, GTSF1, GTSF1L, GUCD1, GUCY1A1, GUCY1B1, GUCY2D,
GUF1, GUK1, GULP1, GUSB, GVQW3, GXYLT1, GXYLT2, GYPA, GYPC, GYPE, GYS1, GZF1, GZMM, H1-0, H1-10, H1-2, H1-3, H1-4, H2AC11, H2AC12, H2AC14, H2AC18, H2AC20, H2AC21, H2AC25,
H2AC4, H2AC6, H2AC7, H2AJ, H2AX, H2AZ1, H2AZ2, H2BC11, H2BC12, H2BC13, H2BC14, H2BC15, H2BC17, H2BC18, H2BC21, H2BC26, H2BC3, H2BC4, H2BC5, H2BC9, H3-3A, H3C1, H4C1, H6PD, HAAO,
HACD2, HACD3, HACD4, HACE1, HACL1, HACL2, HADH, HADHA, HADHB, HAGH, HAGHL, HAL, HAMP, HAPLN3, HAPSTR1, HARBI1, HARS1, HARS2, HAS2, HAS3, HASPIN, HAT1, HAUS1, HAUS2, HAUS3,
HAUS4, HAUS5, HAUS6, HAUS7, HAUS8, HAVCR2, HAX1, HBEGF, HBP1, HBS1L, HCAR1, HCCS, HCFC1, HCFC1R1, HCFC2, HCK, HCLS1, HCN2, HCST, HDAC1, HDAC11, HDAC2, HDAC3, HDAC4, HDAC5,
HDAC6, HDAC7, HDAC8, HDDC2, HDDC3, HDGF, HDGFL2, HDHD2, HDHD3, HDHD5, HDIP1, HDLBP, HEATR1, HEATR3, HEATR5A, HEATR5B, HEATR6, HEBP2, HECA, HECTD1, HECTD2, HECTD3, HECTD4, HEG1, HELLS,
HELQ, HELZ, HEMK1, HEMK2, HENMT1, HEPACAM2, HEPH, HERC1, HERC3, HERC4, HERC5, HERC6, HERPUD1, HERPUD2, HES1, HES2, HES4, HES6, HES7, HESX1, HEXA, HEXB, HEXD, HEXIM1, HEXIM2,
HEY1, HEYL, HFM1, HGFAC, HGS, HGSNAT, HHIP, HIBADH, HIBCH, HIC1, HIF1A, HIF1AN, HIF3A, HIGD1A, HIGD2A, HIGD2B, HIKESHI, HILPDA, HINFP, HINT2, HINT3, HIP1, HIP1R, HIPK1, HIPK2,
HIPK3, HIRA, HIRIP3, HIVEP1, HIVEP3, HJURP, HJV, HK1, HK2, HLA-DMA, HLA-DMB, HLA-DOA, HLA-DPA1, HLA-DPB1, HLA-DRA, HLA-F, HLCS, HLF, HLTF, HLX, HM13, HMBOX1, HMBS, HMCES, HMCN1,
HMG20A, HMG20B, HMGA1, HMGA2, HMGB1, HMGB2, HMGCL, HMGCR, HMGCS1, HMGN1, HMGN2, HMGN3, HMGN4, HMGN5, HMGXB3, HMGXB4, HMHB1, HMMR, HMOX1, HMOX2, HMSD, HMX3, HNF1B, HNF4A, HNF4G,
HNMT, HNRNPA0, HNRNPA1, HNRNPA2B1, HNRNPA3, HNRNPAB, HNRNPC, HNRNPD, HNRNPDL, HNRNPF, HNRNPH1, HNRNPH2, HNRNPH3, HNRNPK, HNRNPL, HNRNPLL, HNRNPM, HNRNPR, HNRNPU, HNRNPUL1, HNRNPUL2, HNRNPUL2-BSCL2, HOMER1, HOMEZ, HOOK1,
HOOK2, HOOK3, HOPX, HORMAD2, HOXA1, HOXA4, HOXA6, HOXB2, HOXB5, HOXB9, HOXC10, HOXC5, HOXC9, HOXD3, HP1BP3, HPCAL1, HPDL, HPF1, HPN, HPRT1, HPS1, HPS3, HPS4, HPS5, HPS6,
HRAS, HRH2, HRH3, HROB, HS2ST1, HS3ST1, HS3ST2, HS6ST1, HSBP1, HSBP1L1, HSCB, HSD11B1L, HSD11B2, HSD17B1, HSD17B10, HSD17B11, HSD17B12, HSD17B14, HSD17B4, HSD17B6, HSD17B8, HSD3B7, HSDL1, HSDL2, HSF1,
HSF2, HSF2BP, HSF4, HSH2D, HSP90AA1, HSP90AB1, HSP90B1, HSPA13, HSPA14, HSPA1A, HSPA1B, HSPA1L, HSPA4, HSPA5, HSPA6, HSPA8, HSPA9, HSPB1, HSPB6, HSPB9, HSPBAP1, HSPBP1, HSPD1, HSPE1, HSPE1-MOB4,
HSPG2, HSPH1, HTATIP2, HTATSF1, HTD2, HTR5A, HTRA2, HTT, HUS1, HYAL2, HYAL3, HYCC1, HYCC2, HYDIN, HYI, HYKK, HYLS1, HYOU1, HYPK, IAH1, IARS1, IARS2, IBA57, IBTK, ICA1,
ICA1L, ICAM1, ICAM2, ICAM3, ICAM4, ICAM5, ICE1, ICE2, ICMT, ID1, ID2, ID3, IDE, IDH1, IDH2, IDH3A, IDH3B, IDH3G, IDI1, IDNK, IDS, IDUA, IER2, IER3, IER3IP1,
IER5, IER5L, IFFO1, IFI27L1, IFI30, IFI35, IFI44, IFI6, IFIH1, IFIT1, IFIT3, IFIT5, IFITM1, IFITM3, IFNA2, IFNAR1, IFNAR2, IFNG, IFNGR1, IFNLR1, IFRD1, IFRD2, IFT122, IFT140, IFT20,
IFT22, IFT25, IFT38, IFT46, IFT52, IFT56, IFT57, IFT70A, IFT70B, IFT74, IFT80, IFT81, IFT88, IFTAP, IGBP1, IGF1, IGF1R, IGF2BP1, IGF2BP2, IGF2BP3, IGF2R, IGFBP2, IGFBP3, IGFBP6, IGFBP7,
IGFL4, IGFLR1, IGHM, IGHMBP2, IGHV3-23, IGLJ5, IGLV1-51, IGLV10-54, IGLV3-10, IGLV3-12, IGLV3-19, IGLV3-32, IGLV3-9, IGLV4-69, IGLV6-57, IGLV8-61, IGSF3, IGSF8, IGSF9, IGSF9B, IK, IKBIP, IKBKB, IKBKE, IKZF2,
IKZF3, IKZF4, IKZF5, IL10, IL10RA, IL10RB, IL12A, IL12B, IL12RB1, IL13RA1, IL15, IL15RA, IL17C, IL17D, IL17RA, IL17RB, IL17RC, IL17RD, IL17REL, IL18R1, IL1R1, IL20, IL21R, IL23A, IL23R,
IL27RA, IL2RA, IL2RB, IL2RG, IL32, IL3RA, IL4, IL40, IL4I1, IL4R, IL5, IL5RA, IL6R, IL6ST, IL7, IL7R, IL9R, ILF2, ILF3, ILK, ILKAP, ILRUN, IMMP1L, IMMP2L, IMMT,
IMP4, IMPA1, IMPA2, IMPACT, IMPDH1, IMPDH2, INAFM1, INAFM2, INAVA, INCA1, INCENP, ING1, ING2, ING3, ING4, ING5, INHA, INHBA, INHBE, INIP, INKA1, INKA2, INO80, INO80B, INO80B-WBP1,
INO80C, INO80D, INO80E, INPP4B, INPP5A, INPP5B, INPP5D, INPP5E, INPP5F, INPP5K, INPPL1, INSIG1, INSIG2, INSL6, INSR, INSRR, INSYN1, INSYN2B, INTS1, INTS10, INTS12, INTS13, INTS14, INTS15, INTS2,
INTS3, INTS4, INTS5, INTS6, INTS6L, INTS7, INTS8, INTS9, INTU, INVS, IP6K1, IP6K2, IPMK, IPO11, IPO13, IPO4, IPO7, IPO8, IPO9, IPPK, IQANK1, IQCB1, IQCC, IQCE, IQCH,
IQCK, IQCN, IQGAP1, IQGAP2, IQGAP3, IQSEC1, IQUB, IRAG2, IRAK1, IRAK1BP1, IRAK2, IRAK3, IRAK4, IREB2, IRF1, IRF2, IRF2BP1, IRF2BP2, IRF2BPL, IRF3, IRF4, IRF5, IRF6, IRF7, IRF8,
IRF9, IRGQ, IRS1, IRS2, IRX5, ISCA1, ISCA2, ISCU, ISG15, ISG20, ISG20L2, ISL2, ISLR2, ISM1, ISM2, ISOC2, IST1, ISX, ISY1, ISYNA1, ITCH, ITFG2, ITGA1, ITGA10, ITGA11,
ITGA2B, ITGA3, ITGA4, ITGA5, ITGA7, ITGAD, ITGAE, ITGAL, ITGAM, ITGAV, ITGAX, ITGB1, ITGB1BP1, ITGB2, ITGB3, ITGB3BP, ITGB4, ITGB7, ITGB8, ITK, ITM2A, ITM2C, ITPA, ITPK1, ITPKA,
ITPKB, ITPKC, ITPR1, ITPR2, ITPR3, ITPRID2, ITPRIP, ITPRIPL1, ITPRIPL2, ITSN1, ITSN2, IVNS1ABP, IWS1, IZUMO1, IZUMO2, IZUMO4, JADE1, JADE2, JAG1, JAG2, JAGN1, JAK2, JAK3, JAKMIP1, JAM2,
JAML, JARID2, JDP2, JHY, JKAMP, JMJD1C, JMJD4, JMJD6, JMJD7, JMJD8, JMY, JOSD1, JOSD2, JPH2, JPH4, JPT1, JRK, JRKL, JSRP1, JTB, JUN, JUNB, JUND, JUP, KANK1,
KANK2, KANSL1, KANSL1L, KANSL3, KANTR, KARS1, KAT14, KAT2A, KAT2B, KAT5, KAT6A, KAT6B, KAT7, KAT8, KATNA1, KATNAL1, KATNAL2, KATNB1, KATNBL1, KAZALD1, KBTBD2, KBTBD3, KBTBD4, KBTBD6, KBTBD7,
KBTBD8, KCMF1, KCNA6, KCNAB2, KCNAB3, KCNB1, KCNC3, KCNC4, KCND1, KCND2, KCNG1, KCNG3, KCNH1, KCNH2, KCNH4, KCNH6, KCNH7, KCNH8, KCNIP2, KCNIP3, KCNJ10, KCNJ2, KCNJ4, KCNJ5-AS1, KCNK1,
KCNK15, KCNK5, KCNK7, KCNMB4, KCNN1, KCNN2, KCNN3, KCNN4, KCNQ4, KCNQ5, KCNS1, KCNS3, KCNT1, KCP, KCTD1, KCTD10, KCTD11, KCTD14, KCTD15, KCTD17, KCTD18, KCTD19, KCTD2, KCTD20, KCTD21,
KCTD3, KCTD5, KCTD7, KCTD8, KCTD9, KDELR1, KDELR2, KDELR3, KDF1, KDM1A, KDM1B, KDM2A, KDM2B, KDM3A, KDM3B, KDM4A, KDM4B, KDM4C, KDM4D, KDM5A, KDM5B, KDM5C, KDM6A, KDM6B, KDM7A,
KDM8, KDSR, KEAP1, KEL, KGD4, KHDC1, KHDC4, KHDRBS1, KHDRBS2, KHDRBS3, KHK, KHNYN, KHSRP, KIAA0040, KIAA0232, KIAA0319, KIAA0319L, KIAA0513, KIAA0586, KIAA0753, KIAA0825, KIAA0930, KIAA1143, KIAA1191, KIAA1217,
KIAA1328, KIAA1549, KIAA1586, KIAA1614, KIAA1671, KIAA1958, KIAA2013, KICS2, KIF11, KIF13A, KIF13B, KIF14, KIF15, KIF16B, KIF18A, KIF18B, KIF1B, KIF1C, KIF20A, KIF20B, KIF21A, KIF21B, KIF22, KIF23, KIF26A,
KIF26B, KIF27, KIF2A, KIF2C, KIF3B, KIF3C, KIF5A, KIF5B, KIF5C, KIF6, KIF9, KIFBP, KIFC1, KIFC2, KIRREL2, KISS1R, KIT, KIZ, KLC1, KLC2, KLC4, KLF1, KLF10, KLF11, KLF13,
KLF15, KLF16, KLF3, KLF6, KLF7, KLF8, KLHDC1, KLHDC10, KLHDC2, KLHDC3, KLHDC4, KLHDC7B, KLHDC8B, KLHDC9, KLHL11, KLHL12, KLHL17, KLHL18, KLHL2, KLHL20, KLHL21, KLHL22, KLHL23, KLHL24, KLHL25,
KLHL26, KLHL27, KLHL28, KLHL3, KLHL32, KLHL36, KLHL41, KLHL42, KLHL5, KLHL6, KLHL7, KLHL9, KLK1, KLK11, KLK2, KLK4, KLLN, KLRG1, KLRK1, KMO, KMT2A, KMT2B, KMT2C, KMT2D, KMT2E,
KMT5A, KMT5B, KMT5C, KNL1, KNOP1, KNSTRN, KNTC1, KPNA1, KPNA2, KPNA3, KPNA4, KPNA5, KPNA6, KPNB1, KPTN, KRABD2, KRABD3, KRABD4, KRABD5, KRAS, KRCC1, KREMEN1, KREMEN2, KRI1, KRIT1,
KRR1, KRT10, KRT10-AS1, KRT19, KRT28, KRT3, KRT79, KRT8, KRT86, KRTAP5-5, KRTCAP2, KRTDAP, KSR1, KSR2, KTI12, KXD1, KYAT1, KYAT3, L2HGDH, L3HYPDH, L3MBTL1, L3MBTL2, L3MBTL3, L3MBTL4, LACTB,
LACTB2, LAD1, LAGE3, LAMA2, LAMA5, LAMB1, LAMB3, LAMC1, LAMP1, LAMP2, LAMTOR1, LAMTOR2, LAMTOR3, LAMTOR4, LAMTOR5, LANCL1, LANCL2, LAP3, LAPTM4A, LAPTM4B, LAPTM5, LARGE2, LARP1, LARP1B, LARP4B,
LARP7, LARS1, LARS2, LAS1L, LASP1, LASP1NB, LAT2, LATS1, LATS2, LAX1, LBH, LBHD1, LBR, LBX2, LCA5, LCA5L, LCAT, LCK, LCLAT1, LCMT1, LCMT2, LCOR, LCORL, LCTL, LDAF1,
LDAH, LDB1, LDHA, LDHB, LDLR, LDLRAD4, LEF1, LEFTY1, LEFTY2, LEMD2, LEMD3, LENG1, LENG8, LEO1, LEPR, LEPROT, LEPROTL1, LETM1, LETM2, LETMD1, LFNG, LGALS1, LGALS3, LGALS3BP, LGALS8,
LGMN, LHFPL1, LHFPL2, LHFPL4, LHFPL5, LHFPL6, LHFPL7, LHPP, LHX2, LIFR, LIG1, LIG3, LIG4, LILRA4, LILRB1, LILRB3, LIMA1, LIMD1, LIMD2, LIME1, LIMK2, LIMS1, LIN28A, LIN28B, LIN37,
LIN52, LIN54, LIN7B, LIN7C, LIN9, LINC02694, LINC02898, LINC02914, LINC03040, LINGO1, LINS1, LIPA, LIPC, LIPE, LIPH, LIPT1, LIPT2, LITAF, LITAFD, LIX1L, LLGL1, LLGL2, LLPH, LMAN1, LMAN2,
LMAN2L, LMBR1, LMBR1L, LMBRD2, LMF1, LMF2, LMLN, LMNA, LMNB1, LMNB2, LMNTD2, LMO2, LMO4, LMO7DN, LMTK1, LMTK2, LMTK3, LMX1A, LNP1, LNPEP, LNPK, LNX1, LNX2, LOC112694756, LOC400499,
LOC402624, LOC440313, LOC441493, LOC645967, LOC730098, LONP1, LONP2, LONRF1, LOXL2, LOXL3, LPAR1, LPAR2, LPCAT3, LPCAT4, LPGAT1, LPIN3, LPXN, LRAT, LRATD2, LRBA, LRCH1, LRCH3, LRCH4, LRFN2, LRFN4,
LRFN5, LRG1, LRGUK, LRIF1, LRIG1, LRIG2, LRIG3, LRMDA, LRP10, LRP11, LRP12, LRP2, LRP2BP, LRP3, LRP5L, LRP6, LRP8, LRPAP1, LRPPRC, LRR1, LRRC1, LRRC14, LRRC23, LRRC24, LRRC25,
LRRC27, LRRC28, LRRC3, LRRC32, LRRC34, LRRC36, LRRC37A3, LRRC37B, LRRC3C, LRRC40, LRRC41, LRRC42, LRRC43, LRRC45, LRRC46, LRRC47, LRRC49, LRRC4C, LRRC56, LRRC57, LRRC58, LRRC59, LRRC61, LRRC7, LRRC71,
LRRC74B, LRRC75B, LRRC8A, LRRC8B, LRRC8C, LRRC8D, LRRC8E, LRRCC1, LRRFIP2, LRRIQ3, LRRK1, LRRN3, LRSAM1, LRWD1, LSG1, LSM1, LSM10, LSM11, LSM14A, LSM14B, LSM2, LSM3, LSM4, LSM5, LSM6,
LSM7, LSM8, LSP1, LSR, LSS, LST1, LTA, LTA4H, LTAP1, LTB, LTBP1, LTBP2, LTBP3, LTBP4, LTC4S, LTN1, LTO1, LTV1, LUC7L, LUC7L2, LUC7L3, LURAP1, LURAP1L, LXN, LY6E,
LY75, LY86, LY9, LY96, LYAR, LYL1, LYN, LYNX1, LYPD3, LYPD5, LYPLA1, LYPLA2, LYPLAL1, LYRM1, LYRM2, LYRM4, LYSET, LYSMD1, LYSMD2, LYSMD3, LYSMD4, LYST, LZIC, LZTFL1, LZTR1,
LZTS2, LZTS3, M1AP, M6PR, MAB21L3, MACC1, MACF1, MACIR, MACO1, MACROD1, MACROH2A2, MAD1L1, MAD2L1, MAD2L1BP, MAD2L2, MADCAM1, MADD, MAEA, MAF1, MAFA, MAFB, MAFF, MAFG, MAFK, MAGED1,
MAGEF1, MAGEH1, MAGI1, MAGI2, MAGI3, MAGOH, MAGOHB, MAIP1, MAK, MAK16, MAL, MAL2, MALSU1, MALT1, MAMDC4, MAML1, MAML2, MAML3, MAMSTR, MAN1A1, MAN1A2, MAN1B1, MAN1C1, MAN2A1, MAN2A2,
MAN2B1, MAN2C1, MANBA, MANBAL, MANEA, MANEAL, MANF, MAOB, MAP1A, MAP1B, MAP1LC3B, MAP1S, MAP2, MAP2K1, MAP2K2, MAP2K5, MAP2K6, MAP2K7, MAP3K1, MAP3K10, MAP3K11, MAP3K12, MAP3K13, MAP3K14, MAP3K2,
MAP3K20, MAP3K21, MAP3K3, MAP3K4, MAP3K5, MAP3K6, MAP3K7, MAP3K7CL, MAP3K8, MAP3K9, MAP4, MAP4K1, MAP4K2, MAP4K3, MAP4K4, MAP7D1, MAPDA, MAPK1, MAPK10, MAPK13, MAPK14, MAPK1IP1L, MAPK3, MAPK6, MAPK8,
MAPK8IP1, MAPK8IP2, MAPK8IP3, MAPK9, MAPKAP1, MAPKAPK3, MAPKAPK5, MAPKBP1, MAPRE2, MAPT, MARCHF10, MARCHF2, MARCHF3, MARCHF4, MARCHF5, MARCHF6, MARCHF7, MARCHF8, MARCHF9, MARCKS, MARCKSL1, MARF1, MARK2, MARK3, MARK4,
MARS1, MARS2, MAS1, MASP2, MAST1, MAST3, MASTL, MAT2A, MAT2B, MATCAP1, MATCAP2, MATK, MATN2, MATN4, MATR3, MAU2, MAVS, MAX, MAZ, MB21D2, MBD1, MBD2, MBD3, MBD3L1, MBD4,
MBD5, MBD6, MBIP, MBLAC1, MBLAC2, MBNL1, MBNL3, MBOAT1, MBOAT2, MBTD1, MBTPS1, MBTPS2, MCAM, MCAT, MCCC1, MCCC2, MCEE, MCF2L, MCF2L2, MCFD2, MCIDAS, MCL1, MCM10, MCM2, MCM3,
MCM3AP, MCM4, MCM5, MCM6, MCM7, MCM8, MCM9, MCMBP, MCOLN1, MCOLN2, MCOLN3, MCPH1, MCRIP1, MCRIP2, MCRS1, MCTP2, MCUB, MCUR1, MDC1, MDH1, MDH1B, MDH2, MDK, MDM2, MDM4,
MDN1, MDP1, ME1, ME2, MEA1, MEAF6, MEAK7, MECOM, MECP2, MECR, MED10, MED11, MED12, MED12L, MED13, MED13L, MED14, MED15, MED16, MED17, MED18, MED19, MED20, MED21, MED22,
MED23, MED24, MED25, MED26, MED27, MED28, MED29, MED30, MED31, MED4, MED6, MED8, MED9, MEF2A, MEF2B, MEF2C, MEF2D, MEGF10, MEGF8, MEGF9, MEIG1, MEIOC, MEIOSIN, MEIS2, MELK,
MELTF, MEMO1, MEN1, MEOX1, MEPCE, MERTK, MESD, MESP1, MET, METAP1, METAP1D, METAP2, METRNL, METTL1, METTL13, METTL14, METTL15, METTL17, METTL18, METTL21A, METTL22, METTL23, METTL25, METTL25B, METTL26,
METTL2B, METTL3, METTL4, METTL5, METTL6, METTL8, METTL9, MEX3A, MEX3B, MEX3C, MFAP1, MFAP3, MFAP3L, MFF, MFN1, MFN2, MFSD1, MFSD11, MFSD12, MFSD2B, MFSD6L, MFSD8, MGAT1, MGAT2, MGAT4A,
MGAT4B, MGAT5, MGAT5B, MGLL, MGME1, MGRN1, MGST2, MGST3, MIA2, MIA3, MIB1, MIB2, MICAL1, MICAL2, MICAL3, MICALL2, MICB, MICOS10, MICOS10-NBL1, MICOS13, MICU1, MICU2, MICU3, MID1IP1, MIDEAS,
MIDN, MIEF1, MIEF2, MIEN1, MIER1, MIF, MIF4GD, MIGA1, MIGA2, MIIP, MIMS1, MINDY1, MINDY2, MINDY3, MINK1, MINPP1, MIOS, MIP, MIPEP, MIPOL1, MIS12, MIS18A, MIS18BP1, MISFA, MISO1,
MISP3, MITD1, MITF, MIX23, MKI67, MKKS, MKLN1, MKNK1, MKNK2, MKRN1, MKRN2, MKRN2OS, MKRN3, MKS1, MLEC, MLF2, MLH1, MLH3, MLKL, MLLT1, MLLT11, MLLT3, MLLT6, MLPH, MLST8,
MLXIP, MLXIPL, MMAB, MMACHC, MMADHC, MMD, MMGT1, MMP11, MMP14, MMP15, MMP16, MMP19, MMP24OS, MMP25, MMP28, MMP7, MMRN2, MMUT, MNAT1, MND1, MNDA, MNMIP1, MNT, MNX1, MOAP1,
MOB1A, MOB1B, MOB3A, MOB3B, MOB3C, MOB4, MOCOS, MOCS1, MOCS2, MOCS3, MOGAT3, MOGS, MON1A, MON1B, MON2, MORC2, MORC3, MORF4L1, MORF4L2, MORN1, MORN2, MORN3, MORN4, MORN5, MOSMO,
MOSPD1, MOSPD2, MOV10, MOV10L1, MPC1, MPC2, MPDU1, MPEG1, MPG, MPHOSPH10, MPHOSPH6, MPHOSPH9, MPI, MPIG6B, MPLKIP, MPND, MPP7, MPPE1, MPRIP, MPST, MPV17L, MPV17L2, MPZL1, MPZL3, MR1,
MRAP2, MREG, MRFAP1, MRFAP1L1, MRGBP, MRI1, MRM1, MRM2, MRM3, MROH1, MROH5, MROH8, MRPL1, MRPL10, MRPL11, MRPL12, MRPL13, MRPL15, MRPL16, MRPL17, MRPL18, MRPL19, MRPL2, MRPL20, MRPL21,
MRPL22, MRPL24, MRPL27, MRPL28, MRPL3, MRPL30, MRPL32, MRPL33, MRPL35, MRPL36, MRPL37, MRPL38, MRPL39, MRPL4, MRPL40, MRPL42, MRPL43, MRPL44, MRPL45, MRPL46, MRPL47, MRPL48, MRPL49, MRPL50, MRPL51,
MRPL52, MRPL53, MRPL54, MRPL55, MRPL57, MRPL58, MRPL9, MRPS10, MRPS11, MRPS12, MRPS14, MRPS15, MRPS16, MRPS17, MRPS18A, MRPS18B, MRPS18C, MRPS2, MRPS21, MRPS22, MRPS23, MRPS24, MRPS25, MRPS26, MRPS27,
MRPS28, MRPS30, MRPS31, MRPS33, MRPS34, MRPS35, MRPS6, MRPS7, MRPS9, MRRF, MRTFA, MRTO4, MS4A1, MS4A14, MS4A6A, MS4A7, MSANTD2, MSANTD3, MSANTD4, MSC, MSGN1, MSH2, MSH3, MSH4, MSH5,
MSH6, MSL1, MSL2, MSL3, MSMO1, MSMP, MSRA, MSRB1, MSRB2, MST1, MSTO1, MT-CO2, MT-ND2, MT1G, MT1M, MT2A, MTA2, MTA3, MTAP, MTARC2, MTBP, MTCH1, MTCH2, MTCL2, MTCP1,
MTDH, MTERF1, MTERF2, MTERF3, MTERF4, MTF1, MTF2, MTFP1, MTFR1, MTFR1L, MTFR2, MTG1, MTG2, MTHFD1L, MTHFD2, MTHFR, MTHFS, MTHFSD, MTIF2, MTIF3, MTLN, MTM1, MTMR10, MTMR14, MTMR2,
MTMR3, MTMR4, MTMR8, MTMR9, MTNAP1, MTOR, MTPAP, MTPN, MTR, MTRES1, MTREX, MTRF1, MTRF1L, MTRFR, MTRNR2L12, MTRNR2L8, MTRR, MTSS2, MTTP, MTUS1, MTX1, MTX2, MTX3, MUC1, MUC13
